Gene list: Mucoepidermoid Carcinoma
Species: Homo sapiens
Database: Harmonizome dataset DisGeNET Gene-Disease Associations
Description: A salivary gland carcinoma that is characterized by squamous cells, mucus-secreting cells, and intermediate cells. (Human Disease Ontology, DOID_4531)
Link: https://www.disgenet.org/browser/0/1/0/C0206694
Set type: disease
Association: gene-disease associations curated from genetic association studies
Measurement: genetic association by data aggregation from genome-wide association and other genetic association studies

Genes (140):
- ABCB1 (ATP binding cassette subfamily B member 1)
- ABCC1 (ATP binding cassette subfamily C member 1 (ABCC1 blood group))
- AKT1 (AKT serine/threonine kinase 1)
- ALCAM (activated leukocyte cell adhesion molecule)
- ALDH1A1 (aldehyde dehydrogenase 1 family member A1)
- ALDH3A1 (aldehyde dehydrogenase 3 family member A1)
- ANO1 (anoctamin 1)
- APC (APC regulator of Wnt signaling pathway)
- AR (androgen receptor)
- AREG (amphiregulin)
- ASCL1 (achaete-scute family bHLH transcription factor 1)
- BAP1 (BRCA1 associated deubiquitinase 1)
- BCL2 (BCL2 apoptosis regulator)
- BECN1 (beclin 1)
- BMI1 (BMI1 proto-oncogene, polycomb ring finger)
- BPIFA1 (BPI fold containing family A member 1)
- BRAF (B-Raf proto-oncogene, serine/threonine kinase)
- BRD4 (bromodomain containing 4)
- BSND (barttin CLCNK type accessory subunit beta)
- BUB1 (BUB1 mitotic checkpoint serine/threonine kinase)
- CASP3 (caspase 3)
- CASP6 (caspase 6)
- CASP8 (caspase 8)
- CCND1 (cyclin D1)
- CD274 (CD274 molecule)
- CD44 (CD44 molecule (IN blood group))
- CD99 (CD99 molecule (Xg blood group))
- CDH1 (cadherin 1)
- CDH3 (cadherin 3)
- CDK4 (cyclin dependent kinase 4)
- CDKN1B (cyclin dependent kinase inhibitor 1B)
- CDKN2A (cyclin dependent kinase inhibitor 2A)
- CEACAM5 (CEA cell adhesion molecule 5)
- CENPF (centromere protein F)
- CFTR (CF transmembrane conductance regulator)
- CKAP4 (cytoskeleton associated protein 4)
- CLIC3 (CLIC family member 3)
- COMMD3-BMI1 (COMMD3-BMI1 readthrough)
- CREB1 (cAMP responsive element binding protein 1)
- CRTC1 (CREB regulated transcription coactivator 1)
- CRTC3 (CREB regulated transcription coactivator 3)
- CTNNAL1 (catenin alpha like 1)
- CTNNB1 (catenin beta 1)
- CXCL12 (C-X-C motif chemokine ligand 12)
- CXCR4 (C-X-C motif chemokine receptor 4)
- DICER1 (dicer 1, ribonuclease III)
- DNMT1 (DNA methyltransferase 1)
- EGFR (epidermal growth factor receptor)
- EPCAM (epithelial cell adhesion molecule)
- EPHB2 (EPH receptor B2)
- ERBB2 (erb-b2 receptor tyrosine kinase 2)
- EWSR1 (EWS RNA binding protein 1)
- FHIT (fragile histidine triad diadenosine triphosphatase)
- FLT1 (fms related receptor tyrosine kinase 1)
- FUCA1 (alpha-L-fucosidase 1)
- GABPA (GA binding protein transcription factor subunit alpha)
- GPR55 (G protein-coupled receptor 55)
- GZMB (granzyme B)
- HDAC7 (histone deacetylase 7)
- HDAC9 (histone deacetylase 9)
- HES1 (hes family bHLH transcription factor 1)
- HES5 (hes family bHLH transcription factor 5)
- HLA-G (major histocompatibility complex, class I, G)
- HMGA2 (high mobility group AT-hook 2)
- HMOX1 (heme oxygenase 1)
- HMSD (histocompatibility minor serpin domain containing)
- HPGDS (hematopoietic prostaglandin D synthase)
- IGF1 (insulin like growth factor 1)
- IGF1R (insulin like growth factor 1 receptor)
- IKBKB (inhibitor of nuclear factor kappa B kinase subunit beta)
- IL1RN (interleukin 1 receptor antagonist)
- KIT (KIT proto-oncogene, receptor tyrosine kinase)
- KRAS (KRas proto-oncogene, GTPase)
- LEF1 (lymphoid enhancer binding factor 1)
- MAML1 (mastermind like transcriptional coactivator 1)
- MAML2 (mastermind like transcriptional coactivator 2)
- MAPK1 (mitogen-activated protein kinase 1)
- MAPK3 (mitogen-activated protein kinase 3)
- MCL1 (MCL1 apoptosis regulator, BCL2 family member)
- MDM2 (MDM2 proto-oncogene)
- MDM4 (MDM4 regulator of p53)
- MSH3 (mutS homolog 3)
- MT-CO1 (mitochondrially encoded cytochrome c oxidase I)
- MT1E (metallothionein 1E)
- MUC1 (mucin 1, cell surface associated)
- MUC12 (mucin 12, cell surface associated)
- MUC19 (mucin 19, oligomeric (gene/pseudogene))
- MUC4 (mucin 4, cell surface associated)
- MUC5AC (mucin 5AC, oligomeric mucus/gel-forming)
- MUC5B (mucin 5B, oligomeric mucus/gel-forming)
- MUC6 (mucin 6, oligomeric mucus/gel-forming (gene/pseudogene))
- MYB (MYB proto-oncogene, transcription factor)
- MYC (MYC proto-oncogene, bHLH transcription factor)
- NFE2L2 (NFE2 like bZIP transcription factor 2)
- NFIB (nuclear factor I B)
- NOS1 (nitric oxide synthase 1)
- NOS2 (nitric oxide synthase 2)
- NQO1 (NAD(P)H quinone dehydrogenase 1)
- NR4A2 (nuclear receptor subfamily 4 group A member 2)
- NTRK1 (neurotrophic receptor tyrosine kinase 1)
- NTRK3 (neurotrophic receptor tyrosine kinase 3)
- NUMA1 (nuclear mitotic apparatus protein 1)
- NUTM1 (NUT midline carcinoma family member 1)
- PGR (progesterone receptor)
- PHLDA1 (pleckstrin homology like domain family A member 1)
- PIK3CA (phosphatidylinositol-4,5-bisphosphate 3-kinase catalytic subunit alpha)
- PIK3CB (phosphatidylinositol-4,5-bisphosphate 3-kinase catalytic subunit beta)
- PIK3CD (phosphatidylinositol-4,5-bisphosphate 3-kinase catalytic subunit delta)
- PIK3CG (phosphatidylinositol-4,5-bisphosphate 3-kinase catalytic subunit gamma)
- POU5F1 (POU class 5 homeobox 1)
- POU6F2 (POU class 6 homeobox 2)
- PTGS1 (prostaglandin-endoperoxide synthase 1)
- PTGS2 (prostaglandin-endoperoxide synthase 2)
- PTHLH (parathyroid hormone like hormone)
- PTPA (protein phosphatase 2 phosphatase activator)
- RAD52 (RAD52 DNA repair protein)
- RPE65 (retinoid isomerohydrolase RPE65)
- RUNX3 (RUNX family transcription factor 3)
- SFN (stratifin)
- SGCB (sarcoglycan beta)
- SGTA (small glutamine rich tetratricopeptide repeat co-chaperone alpha)
- SLC2A1 (solute carrier family 2 member 1)
- SOX10 (SRY-box transcription factor 10)
- SOX2 (SRY-box transcription factor 2)
- SPARC (secreted protein acidic and cysteine rich)
- STAT3 (signal transducer and activator of transcription 3)
- STT3A (STT3 oligosaccharyltransferase complex catalytic subunit A)
- TGFA (transforming growth factor alpha)
- TGFB1 (transforming growth factor beta 1)
- TNFRSF10B (TNF receptor superfamily member 10b)
- TP53 (tumor protein p53)
- TP63 (tumor protein p63)
- TPM3 (tropomyosin 3)
- TWIST1 (twist family bHLH transcription factor 1)
- UVRAG (UV radiation resistance associated)
- VDAC1 (voltage dependent anion channel 1)
- VEGFA (vascular endothelial growth factor A)
- WWOX (WW domain containing oxidoreductase)
- XRCC4 (X-ray repair cross complementing 4)
- YAP1 (Yes1 associated transcriptional regulator)
